integrin-mediated signaling pathway (GO:0007229)
Rattus norvegicus, miEAA, GO Annotations indirect mature

microRNAs (7):
rno-miR-542-3p, rno-miR-29b-3p, rno-miR-26b-5p, rno-miR-133b-3p, rno-miR-124-3p, rno-miR-30c-5p, rno-miR-133a-3p
